Set: protein tyrosine phosphatase activity (GO:0004725)
Species: Danio rerio
Database: FishEnrichr library GO Molecular Function 2018
Set type: genes annotated to a Gene Ontology molecular function

Genes (26):
cdc14aa cdc14ab cdc14b cdc25b cdc25d cdkn3 dusp23a dusp23b eya1 eya2 eya3 eya4 mtmr2 pald1a pald1b ptp4a1 ptp4a2a ptp4a2b ptp4a3a ptpdc1a ptpdc1b ptpn11a ptprub si:ch211-251p5 timm50
zgc:77752
